Set: RH-1
Species: Homo sapiens
Database: Harmonizome dataset COSMIC Cell Line Gene CNV Profiles
Description: Human rhabdomyosarcoma cell line. (BRENDA Tissue and Enzyme Source Ontology, BTO_0005378)
Set type: cell line
Association: gene-cell line associations by copy number variation of gene across cell lines
Measurement: copy number variation by microarray

Low copy number (1):
CSTF2T
